cellular response to acidic pH
Sus scrofa, Gene Ontology annotations

Any process that results in a change in state or activity of a cell (in terms of movement, secretion, enzyme production, gene expression, etc.) as a result of a pH stimulus with pH < 7. pH is a measure of the acidity or basicity of an aqueous solution.

Identifier: GO:0071468
Parent terms: is a response to acidic pH; is a cellular response to pH
Aspect: biological process
Evidence codes: IEA electronic annotation; ISS sequence or structural similarity

Genes annotated directly (1):
- SLC9A1 (solute carrier family 9 member A1): involved in, IEA; ISS

Genes annotated directly: involved in, IEA (12):
- PKD2L1 (polycystin 2 like 1, transient receptor potential cation channel)
- SCNN1A (sodium channel epithelial 1 subunit alpha)
- GNAQ (G protein subunit alpha q)
- SCNN1G (sodium channel epithelial 1 subunit gamma)
- TRPV1 (transient receptor potential cation channel subfamily V member 1)
- GPR65 (G protein-coupled receptor 65)
- GPR68 (G protein-coupled receptor 68)
- KCNK3 (potassium two pore domain channel subfamily K member 3)
- KCNK9 (potassium two pore domain channel subfamily K member 9)
- SCNN1B (sodium channel epithelial 1 subunit beta)
- KCNK4 (potassium two pore domain channel subfamily K member 4)
- GPR4 (G protein-coupled receptor 4)
